Organism: Danio rerio
Source: Alliance of Genome Resources disease annotations
Evidence codes: IEA electronic annotation

Associated genes (1):
- ltc4s (leukotriene C4 synthase): implicated via orthology, IEA based on LTC4S (Hsa)

Disease: aspirin allergy
A drug allergy that has allergic trigger acetylsalicylic acid.
Identifier: DOID:0040002
Synonyms: acetylsalicylic acid allergy; ASA allergy
Parent terms: is a drug allergy
